head mesenchyme (part 2 of 2)
Mus musculus, Alliance of Genome Resources curated wild-type expression

Identifier: EMAPA:16098
Parent terms: is a embryo mesenchyme; part of head
Child terms with annotated genes: mesenchyme derived from head mesoderm (52); head mesenchyme derived from neural crest (117); head paraxial mesenchyme (77); face mesenchyme (288); cranial mesenchyme (56)
Aspect: anatomical structure

Genes expressed here, continued:
- Irx5: (TS20, RNA in situ) PMID:11520674
- Islr (immunoglobulin superfamily containing leucine-rich repeat): (TS17, RNA in situ) PMID:18848646
- Itga4: (TS14, immunohistochemistry) PMID:11118892; (TS14, RNA in situ) PMID:11118892
- Jam3: (TS23, RNA in situ) PMID:21267068
- Jun: (TS13, RNA in situ) PMID:12798298; (TS14, RNA in situ) PMID:12798298
- Kcne5: (TS23, RNA in situ) PMID:21267068
- Kdr: (TS14, RNA in situ) PMID:8223275; (TS20, RNA in situ) PMID:8223275; 4 more
- Kit: (TS17, immunohistochemistry) PMID:27227884; (TS17, RNA in situ) PMID:1713863; 1 more
- Kitl (kit ligand): (TS15, RNA in situ) PMID:7536655; (TS17, RNA in situ) PMID:7536655
- Klf13: (TS18, RNA in situ) PMID:11335124
- Klf4: (TS18, RNA in situ) PMID:12845703; (TS17, RNA in situ) PMID:10767086; 3 more
- Klf6: (TS19, RNA in situ) PMID:11472850
- Klf9: (TS18, RNA in situ) PMID:11335124
- Krr1: (TS23, RNA in situ) PMID:21267068
- Lbx1: (TS13, RNA in situ) PMID:10653966; (TS17, RNA in situ) PMID:10653966
- Lef1: (TS20, immunohistochemistry) PMID:20006729; (TS20, RNA in situ) PMID:31638440
- Lgals1: (TS23, immunohistochemistry) PMID:9727835
- Lhx1: (TS11, knock-in reporter) PMID:26494787; (TS13, knock-in reporter) PMID:26494787; 2 more
- Lhx6: (TS17, RNA in situ) PMID:9834185
- Limk1: (TS12, RNA in situ) PMID:8541208
- Lingo3: (TS15, RNA in situ) PMID:18297755
- Lmcd1: (TS23, RNA in situ) PMID:21267068
- Lmo2: (TS12, RNA in situ) PMID:9028937; (TS11, RNA in situ) PMID:10631184
- Lmx1b: (TS20, RNA in situ) PMID:29852132; (TS17, knock-in reporter) PMID:15562281; 6 more
- Lpar1 (lysophosphatidic acid receptor 1): (TS19, RNA in situ) PMID:18924241; (TS20, RNA in situ) PMID:18924241; 1 more
- Lpar2: (TS20, RNA in situ) PMID:18924241
- Lpar3: (TS19, RNA in situ) PMID:18924241
- Lrig3 (leucine-rich repeats and immunoglobulin-like domains 3): (TS17, RNA in situ) PMID:18848646
- Lrrc15: (TS23, RNA in situ) PMID:21267068
- Lrrk1: (TS16, RNA in situ) PMID:23675505
- Lrrk2: (TS16, RNA in situ) PMID:23675505; (TS17, RNA in situ) PMID:20403420
- Lrrn1: (TS23, RNA in situ) PMID:21267068
- Lrrtm1: (TS23, RNA in situ) PMID:21267068
- Lrrtm4: (TS15, RNA in situ) PMID:16860615
- Lss: (TS15, RNA in situ) PMID:12466855
- Lum (lumican): (TS23, RNA in situ) PMID:21267068; (TS15, RNA in situ) PMID:24780627; 1 more
- Mapk1: (TS11, immunohistochemistry) PMID:12925581
- Mapk3: (TS11, immunohistochemistry) PMID:12925581
- Marcks: (TS13, immunohistochemistry) PMID:8922669; (TS25, immunohistochemistry) PMID:12888215
- Matn4: (TS16, immunohistochemistry) PMID:11279097
- Mcc: (TS19, knock-in reporter) PMID:22016184; (TS20, knock-in reporter) PMID:22016184; 5 more
- Mcm3ap: (TS23, RNA in situ) PMID:21267068
- Mdfi: (TS19, RNA in situ) PMID:8797820
- Mdk: (TS23, RNA in situ) PMID:21267068
- Mef2a (myocyte enhancer factor 2A): (TS15, immunohistochemistry) PMID:8817457
- Megf6: (TS23, RNA in situ) PMID:21267068
- Meox1: (TS11, immunohistochemistry) PMID:7734393
- Meox2 (mesenchyme homeobox 2): (TS17, immunohistochemistry) PMID:9118475
- Mest: (TS13, RNA in situ)
- Mgst1: (TS23, RNA in situ) PMID:21267068
- Mir103-1: (TS15, RNA in situ) PMID:20558326
- Mir103-2: (TS15, RNA in situ) PMID:20558326
- Mir107: (TS15, RNA in situ) PMID:20558326
- Mir130a: (TS15, RNA in situ) PMID:20558326
- Mir130b (microRNA 130b): (TS15, RNA in situ) PMID:20558326
- Mitf (melanogenesis associated transcription factor): (TS21, RNA in situ) PMID:9510032
- Mki67: (TS15, immunohistochemistry) PMID:19414008; (TS13, immunohistochemistry) PMID:23261931; 1 more
- Mkx: (TS19, RNA in situ) PMID:16426902; (TS22, RNA in situ) PMID:16426902; 3 more
- Mmaa: (TS19, RNA in situ) PMID:23022071; (TS20, RNA in situ) PMID:23022071
- Mmab: (TS19, RNA in situ) PMID:23022071; (TS20, RNA in situ) PMID:23022071
- Mmachc: (TS19, RNA in situ) PMID:21536470
- Mmadhc: (TS19, RNA in situ) PMID:21536470
- Mmd: (TS23, RNA in situ) PMID:21267068
- Mmp14: (TS18, RNA in situ) PMID:8743942; (TS20, RNA in situ) PMID:9325265; 1 more
- Mmp16: (TS23, RNA in situ) PMID:21267068
- Mmp2: (TS21, RNA in situ) PMID:1373140
- Mmut: (TS20, RNA in situ) PMID:23022071
- Mn1: (TS23, RNA in situ) PMID:21267068
- Morc1 (microrchidia 1): (TS23, RNA in situ) PMID:21267068
- Mpped2: (TS23, RNA in situ) PMID:21267068
- Mrc1: (TS17, immunohistochemistry) PMID:40934928
- Msx1: (TS23, RNA in situ) PMID:1685989; (TS23, RNA in situ) PMID:14512019; 10 more
- Msx2: (TS18, RNA in situ) PMID:1358591; (TS18, RNA in situ) PMID:14597577; 7 more
- Mtdh: (TS17, immunohistochemistry) PMID:20736086
- Mycn: (TS15, RNA in situ)
- Myf5: (TS19, RNA in situ) PMID:23261931
- Mylpf: (TS20, RNA in situ) PMID:8076526; (TS23, RNA in situ) PMID:21267068; 1 more
- Myocd: (TS17, RNA in situ) PMID:11439182
- Myod1: (TS20, RNA in situ) PMID:8076526; (TS20, RNA in situ) PMID:25452432; 5 more
- Myog: (TS19, RNA in situ) PMID:8076526; (TS17, RNA in situ) PMID:8076526; 1 more
- Myot: (TS23, RNA in situ) PMID:21267068
- Nav1: (TS23, RNA in situ) PMID:15797708
- Nav2: (TS15, RNA in situ) PMID:15158073
- Nbl1: (TS13, RNA in situ) PMID:9831647; (TS17, RNA in situ) PMID:9831647; 5 more
- Ncam1: (TS12, RNA in situ) PMID:8330525; (TS17, immunohistochemistry) PMID:8719347; 1 more
- Nck1: (TS11, knock-in reporter) PMID:12808099
- Nck2: (TS11, knock-in reporter) PMID:12808099
- Ndrg4: (TS23, RNA in situ) PMID:21267068
- Ndufv3: (TS15, RNA in situ) PMID:12466855
- Nell2: (TS23, RNA in situ) PMID:21267068
- Neo1: (TS20, RNA in situ) PMID:12889066; (TS22, immunohistochemistry) PMID:16552762
- Nes: (TS23, RNA in situ) PMID:21267068
- Nexn: (TS23, RNA in situ) PMID:21267068
- Nf2: (TS18, immunohistochemistry) PMID:8930405
- Nfe2l1: (TS13, RNA in situ) PMID:11025215; (TS12, RNA in situ) PMID:11025215
- Nfia: (TS22, RNA in situ) PMID:9056636
- Nfix: (TS24, RNA in situ) PMID:32857879
- Ngf: (TS22, immunohistochemistry) PMID:8907554; (TS23, immunohistochemistry) PMID:8907554
- Nid1 (nidogen 1): (TS15, RNA in situ) PMID:1725162
- Nkd2: (TS24, RNA in situ) PMID:32857879
- Nkx2-6: (TS12, RNA in situ) PMID:12141427
- Nog: (TS12, RNA in situ) PMID:12397106
- Notch1: (TS12, immunohistochemistry) PMID:17685488; (TS13, RNA in situ) PMID:1426644; 1 more
- Notch2: (TS20, RNA in situ) PMID:11284963; (TS20, immunohistochemistry) PMID:14732396
- Notch4: (TS13, RNA in situ) PMID:9189758
- Nr2f1: (TS19, RNA in situ) PMID:7947324; (TS22, RNA in situ) PMID:7947324
- Nr3c1: (TS20, RNA in situ) PMID:8071426
- Nr6a1 (nuclear receptor subfamily 6, group A, member 1): (TS17, RNA in situ) PMID:40610405; (TS19, RNA in situ) PMID:40610405
- Nrg1: (TS13, RNA in situ) PMID:9342050
- Nrp1: (TS24, RNA in situ) PMID:32857879
- Nrp2: (TS21, RNA in situ) PMID:9331348; (TS12, RNA in situ) PMID:17443771; 1 more
- Ntan1: (TS23, RNA in situ) PMID:21267068
- Ntrk1: (TS17, RNA in situ) PMID:18848646
- Ntrk2: (TS22, RNA in situ) PMID:2555172
- Odr4: (TS23, RNA in situ) PMID:21267068
- Olfm1 (olfactomedin 1): (TS12, RNA in situ) PMID:12385760
- Olfml3: (TS17, knock-in reporter) PMID:16172977
- Olig1: (TS15, RNA in situ) PMID:12466855
- Or52e19b: (TS13, immunohistochemistry) PMID:26116001; (TS17, immunohistochemistry) PMID:26116001
- Osr1: (TS23, RNA in situ) PMID:21267068
- Osr2: (TS22, RNA in situ) PMID:32857879
- Otx2: (TS13, RNA in situ) PMID:7607086
- Palld: (TS19, RNA in situ) PMID:18924229; (TS17, RNA in situ) PMID:18924229
- Pamr1: (TS23, RNA in situ) PMID:21267068
- Parm1: (TS15, RNA in situ) PMID:22766399; (TS17, RNA in situ) PMID:22766399; 4 more
- Pax1: (TS17, RNA in situ) PMID:8155581; (TS19, RNA in situ) PMID:7649395; 1 more
- Pax3: (TS20, immunohistochemistry) PMID:20006729
- Pax7: (TS17, RNA in situ) PMID:10079229
- Pax9: (TS20, RNA in situ) PMID:11641221; (TS24, RNA in situ) PMID:32857879
- Pbx1: (TS21, immunohistochemistry) PMID:11566859
- Pcbp3: (TS14, RNA in situ) PMID:12466855
- Pcdh19 (protocadherin 19): (TS20, RNA in situ) PMID:16682261; (TS23, RNA in situ) PMID:16682261
- Pcna: (TS22, immunohistochemistry) PMID:35101837
- Pdgfc: (TS22, immunohistochemistry) PMID:11744381; (TS23, RNA in situ) PMID:21267068; 1 more
- Pdgfra (platelet derived growth factor receptor, alpha polypeptide): (TS19, RNA in situ) PMID:1451656; (TS19, RNA in situ) PMID:1322269; 8 more
- Pdgfrb: (TS20, immunohistochemistry) PMID:26971580; (TS17, RNA in situ) PMID:8018985
- Pdlim4: (TS23, RNA in situ) PMID:21267068
- Pdxk: (TS15, RNA in situ) PMID:12466855
- Pecam1: (TS15, immunohistochemistry) PMID:15162510
- Penk: (TS20, RNA in situ) PMID:31638440; (TS20, RNA in situ) PMID:9502813
- Pip4k2a: (TS23, RNA in situ) PMID:21267068
- Pitrm1: (TS22, RNA in situ) PMID:19877269; (TS21, RNA in situ) PMID:19877269
- Pitx2: (TS12, knock-in reporter) PMID:17166778; (TS12, RNA in situ) PMID:9708732; 21 more
- Pitx3: (TS22, RNA in situ) PMID:9620774
- Pkd1: (TS20, RNA in situ) PMID:10781953
- Pkd2: (TS20, RNA in situ) PMID:10781953
- Pkia (protein kinase inhibitor, alpha): (TS23, RNA in situ) PMID:21267068
- Pla2g4a: (TS23, RNA in situ) PMID:21267068
- Plac1: (TS23, RNA in situ) PMID:21267068
- Plagl1: (TS17, RNA in situ) PMID:16193498
- Plat: (TS15, immunohistochemistry) PMID:15978259
- Plpp3: (TS18, knock-in reporter) PMID:19123136; (TS18, RNA in situ) PMID:19123136; 3 more
- Plxna3: (TS20, RNA in situ) PMID:11688557
- Pomc: (TS20, RNA in situ) PMID:29316344
- Popdc2: (TS16, knock-in reporter) PMID:18189275
- Postn: (TS19, RNA in situ) PMID:12799472
- Pou3f4: (TS17, RNA in situ) PMID:23606270
- Ppp1r12a: (TS13, RNA in situ) PMID:31883643
- Ppp1r3b: (TS23, RNA in situ) PMID:21267068
- Prdm1: (TS26, immunohistochemistry) PMID:12204275; (TS21, immunohistochemistry) PMID:12204275
- Preb: (TS22, RNA in situ) PMID:10704286
- Prickle1 (prickle planar cell polarity protein 1): (TS12, RNA in situ) PMID:17937400
- Prkca: (TS15, immunohistochemistry) PMID:8922669
- Prkg1: (TS23, RNA in situ) PMID:21267068
- Prrx1: (TS19, RNA in situ) PMID:9729491; (TS17, RNA in situ) PMID:10625532; 4 more
- Prrx2: (TS11, RNA in situ) PMID:7683282; (TS13, RNA in situ) PMID:1680375; 5 more
- Prss12: (TS23, RNA in situ) PMID:21267068
- Prtg: (TS15, RNA in situ) PMID:16881056
- Ptch1: (TS17, RNA in situ) PMID:31638440; (TS17, RNA in situ) PMID:12086465; 1 more
- Ptges: (TS23, RNA in situ) PMID:21267068
- Pthlh: (TS19, knock-in reporter) PMID:16355280
- Ptk7: (TS11, RNA in situ) PMID:15019986
- Ptma: (TS13, RNA in situ) PMID:7851522; (TS17, RNA in situ) PMID:7851522
- Ptn: (TS24, RNA in situ) PMID:32857879; (TS21, RNA in situ) PMID:32857879
- Ptpn12: (TS14, RNA in situ) PMID:17070019
- Ptprb (protein tyrosine phosphatase receptor type B): (TS23, RNA in situ) PMID:21267068
- Ptprv: (TS11, RNA in situ) PMID:8951793
- Rab23: (TS17, RNA in situ) PMID:11449277
- Ranbp1 (RAN binding protein 1): (TS17, RNA in situ) PMID:11804793
- Rara (retinoic acid receptor, alpha): (TS14, RNA in situ) PMID:1849812
- Rarb: (TS21, RNA in situ) PMID:10842077; (TS13, RNA in situ) PMID:9097025; 4 more
- Rarg: (TS14, RNA in situ) PMID:1849812; (TS14, RNA in situ) PMID:2161730; 5 more
- Rbm24: (TS20, RNA in situ) PMID:25217815; (TS19, RNA in situ) PMID:25217815
- Rbp1: (TS17, RNA in situ) PMID:1966045; (TS13, RNA in situ) PMID:1849812; 3 more
- Rcor2: (TS13, RNA in situ) PMID:10734093
- Rdh10: (TS15, RNA in situ) PMID:17849458; (TS13, RNA in situ) PMID:17473173
- Rest: (TS21, RNA in situ) PMID:7697725; (TS13, RNA in situ) PMID:10734093
- Ric8a (RIC8 guanine nucleotide exchange factor A): (TS13, immunohistochemistry) PMID:21069829
- Robo3: (TS13, RNA in situ) PMID:14678835
- Ror1: (TS13, RNA in situ) PMID:11429290
- Ror2: (TS15, RNA in situ) PMID:19785987; (TS19, RNA in situ) PMID:19785987; 1 more
- Rrs1: (TS23, RNA in situ) PMID:21267068
- Rspo1: (TS13, RNA in situ) PMID:17035101; (TS17, RNA in situ) PMID:17035101; 1 more
- Rspo3: (TS17, RNA in situ) PMID:16963017; (TS19, knock-in reporter) PMID:16963017
- Rtn4: (TS23, RNA in situ) PMID:21267068
- Runx2: (TS21, RNA in situ) PMID:14516670; (TS20, RNA in situ) PMID:9636074; 1 more
- Runx3: (TS21, RNA in situ) PMID:14516670
- Rybp: (TS13, immunohistochemistry) PMID:16055728
- S100a9: (TS23, RNA in situ) PMID:21267068
- S1pr3: (TS17, RNA in situ) PMID:18924241; (TS20, RNA in situ) PMID:18924241; 2 more
- Sall1: (TS23, RNA in situ) PMID:21267068; (TS11, RNA in situ) PMID:11231076
- Sall3: (TS11, RNA in situ) PMID:11231076
- Sall4: (TS17, RNA in situ) PMID:12826753; (TS14, RNA in situ) PMID:12826753
- Scara3: (TS23, RNA in situ) PMID:21267068
- Scrib: (TS13, RNA in situ) PMID:12499390
- Sct: (TS17, RNA in situ) PMID:15661652; (TS20, immunohistochemistry) PMID:15661652; 2 more
- Scx (scleraxis scleraxis bHLH transcription factor): (TS21, RNA in situ) PMID:26969076; (TS20, RNA in situ) PMID:19198652
- Sdc1 (syndecan 1): (TS24, RNA in situ) PMID:32857879; (TS11, immunohistochemistry) PMID:1765004; 2 more
- Selenon: (TS15, RNA in situ) PMID:19698141; (TS19, RNA in situ) PMID:19698141
- Sema3a: (TS17, knock-in reporter) PMID:9331345; (TS21, RNA in situ) PMID:11027230; 1 more
- Sema3f: (TS15, RNA in situ) PMID:17443771
- Sepsecs (Sep (O-phosphoserine) tRNA:Sec (selenocysteine) tRNA synthase): (TS23, RNA in situ) PMID:21267068
- Serpinh1: (TS17, immunohistochemistry) PMID:9880238
- Sfrp2: (TS22, RNA in situ) PMID:32857879; (TS19, RNA in situ) PMID:10415363
- Shh: (TS17, RNA in situ) PMID:12086465
- Shisa2: (TS12, RNA in situ) PMID:16773659; (TS15, RNA in situ) PMID:17481602; 1 more
- Shox2: (TS22, RNA in situ) PMID:32857879
- Sik1: (TS15, RNA in situ) PMID:12466855; (TS23, RNA in situ) PMID:21267068
- Sim1: (TS24, RNA in situ) PMID:8812055; (TS17, RNA in situ) PMID:8812055; 2 more
- Sin3a (SIN3 transcription regulator family member A): (TS13, RNA in situ) PMID:10734093
- Six1: (TS19, RNA in situ) PMID:17880938; (TS17, knock-in reporter) PMID:12834866; 10 more
- Six2: (TS15, RNA in situ) PMID:24780627; (TS15, RNA in situ) PMID:7720577; 14 more
- Slc17a5: (TS19, immunohistochemistry) PMID:16023578
- Slc19a1: (TS15, RNA in situ) PMID:12466855
- Slc38a7: (TS23, RNA in situ) PMID:21267068
- Smad1: (TS21, immunohistochemistry) PMID:29852132; (TS11, immunohistochemistry) PMID:20730911; 2 more
- Smad2: (TS17, immunohistochemistry) PMID:12799085; (TS20, RNA in situ) PMID:9566949; 2 more
- Smad5: (TS12, immunohistochemistry) PMID:20730911; (TS21, immunohistochemistry) PMID:29852132; 1 more
- Smad9: (TS11, immunohistochemistry) PMID:20730911; (TS21, immunohistochemistry) PMID:29852132; 1 more
- Smarca4: (TS13, RNA in situ) PMID:7904967
- Smarcad1: (TS20, RNA in situ) PMID:1283314
- Snai1: (TS13, RNA in situ) PMID:15155580; (TS13, RNA in situ) PMID:1295727; 3 more
- Snai2: (TS23, knock-in reporter) PMID:12552634; (TS24, knock-in reporter) PMID:12552634; 2 more
- Sned1: (TS25, RNA in situ) PMID:15162516; (TS20, RNA in situ) PMID:15162516; 1 more
- Sorcs2: (TS24, RNA in situ) PMID:11165493
- Sorl1: (TS15, RNA in situ) PMID:9510025; (TS17, RNA in situ) PMID:9510025; 1 more
- Sostdc1: (TS23, RNA in situ) PMID:21267068
- Sox10: (TS15, RNA in situ) PMID:15162501; (TS19, knock-in reporter) PMID:23684581; 3 more
- Sox11 (SRY (sex determining region Y)-box 11): (TS17, RNA in situ) PMID:9337129; (TS17, RNA in situ) PMID:9632656
- Sox5: (TS17, RNA in situ) PMID:9755172
- Sox6 (SRY (sex determining region Y)-box 6): (TS17, RNA in situ) PMID:9755172
- Sox8: (TS15, RNA in situ) PMID:24780627; (TS17, knock-in reporter) PMID:11564878; 2 more
- Sox9: (TS22, RNA in situ) PMID:9119111; (TS25, RNA in situ) PMID:9119111; 12 more
- Sp4: (TS20, RNA in situ) PMID:8660867; (TS16, RNA in situ) PMID:8660867
- Spg21: (TS23, RNA in situ) PMID:21267068
- Spry2: (TS20, RNA in situ) PMID:11960706
- Spry4: (TS17, knock-in reporter) PMID:29964027
- Stc1: (TS23, RNA in situ) PMID:21267068; (TS15, immunohistochemistry) PMID:10810309; 1 more
- Stc2 (stanniocalcin 2): (TS23, RNA in situ) PMID:21267068
- Stk10: (TS21, RNA in situ) PMID:8956278
- Sufu: (TS15, RNA in situ) PMID:11557033
- Sulf1: (TS22, RNA in situ) PMID:20503373
- Sulf2: (TS19, knock-in reporter) PMID:17593974; (TS22, RNA in situ) PMID:20503373; 1 more
- T: (TS11, RNA in situ) PMID:8798154
- Tagln: (TS24, RNA in situ) PMID:32857879
- Tbx1: (TS17, RNA in situ) PMID:11412027; (TS17, RNA in situ) PMID:11709542; 16 more
- Tbx15: (TS17, RNA in situ) PMID:15652702; (TS17, knock-in reporter) PMID:15652702; 1 more
- Tbx18 (T-box18): (TS15, RNA in situ) PMID:11118889; (TS20, RNA in situ) PMID:11118889; 1 more
- Tbx2: (TS15, RNA in situ) PMID:7920656
- Tbx22: (TS21, RNA in situ) PMID:12666195; (TS21, RNA in situ) PMID:12412015; 1 more
- Tcf12: (TS12, RNA in situ) PMID:15018808; (TS13, RNA in situ) PMID:15018808; 3 more
- Tek (TEK receptor tyrosine kinase): (TS13, RNA in situ) PMID:1630810; (TS12, RNA in situ) PMID:1630810
- Tes: (TS15, knock-in reporter) PMID:17937400; (TS14, RNA in situ) PMID:14516664
- Tfap2a: (TS19, RNA in situ) PMID:1989904; (TS17, RNA in situ) PMID:17984226; 3 more
- Tfap2b: (TS24, RNA in situ) PMID:32857879
- Tfap2c: (TS15, RNA in situ) PMID:8808408
- Tgfb1: (TS13, RNA in situ) PMID:1696875; (TS16, RNA in situ) PMID:7485998; 4 more
- Tgfb2: (TS17, RNA in situ) PMID:1373953; (TS16, RNA in situ) PMID:7485998; 1 more
- Tgfb3: (TS21, RNA in situ) PMID:20214979
- Tgfbi: (TS22, RNA in situ) PMID:19121383; (TS20, RNA in situ) PMID:10913330; 3 more
- Tgfbr2 (transforming growth factor, beta receptor II): (TS21, RNA in situ) PMID:8541216; (TS17, RNA in situ) PMID:8541216; 1 more
- Thbd: (TS17, immunohistochemistry) PMID:2162790; (TS15, knock-in reporter) PMID:8681807
- Thbs1: (TS20, RNA in situ) PMID:8400410; (TS17, RNA in situ) PMID:8400410
- Thbs2: (TS26, RNA in situ) PMID:8400410
- Thop1: (TS23, RNA in situ) PMID:21267068
- Timp2: (TS23, RNA in situ) PMID:9285822; (TS22, RNA in situ) PMID:9285822
- Tle3: (TS20, RNA in situ) PMID:8645603; (TS15, RNA in situ) PMID:8645603
- Tmem100: (TS23, RNA in situ) PMID:21267068
- Tmem38a: (TS23, RNA in situ) PMID:21267068
- Tmem50b (transmembrane protein 50B): (TS15, RNA in situ) PMID:12466855
- Tmem64: (TS23, RNA in situ) PMID:21267068
- Tmsb10: (TS15, RNA in situ) PMID:8925915; (TS17, RNA in situ) PMID:8925915
- Tmsb4x: (TS15, RNA in situ) PMID:7739809
- Tnfrsf19: (TS20, RNA in situ) PMID:12972005
- Trps1: (TS22, RNA in situ) PMID:14516672
- Tsc22d1: (TS15, RNA in situ) PMID:10473130; (TS22, RNA in situ) PMID:16759280
- Tubg1: (TS15, immunohistochemistry) PMID:31733190
- Tubg2: (TS15, immunohistochemistry) PMID:31733190
- Twist1: (TS20, RNA in situ) PMID:7589808; (TS13, RNA in situ) PMID:19103755; 22 more
- Twist2 (twist basic helix-loop-helix transcription factor 2): (TS20, RNA in situ) PMID:7589808
- Twsg1: (TS14, RNA in situ) PMID:15843411; (TS12, RNA in situ) PMID:15843411
- Tyr: (TS22, RNA in situ) PMID:1280558
- Vasn: (TS17, RNA in situ) PMID:22426063; (TS17, knock-in reporter) PMID:22426063
- Vat1l: (TS23, RNA in situ) PMID:21267068
- Vcan: (TS15, RNA in situ) PMID:10930438
- Vegfa: (TS17, RNA in situ) PMID:31754927; (TS20, RNA in situ) PMID:7647376; 1 more
- Vegfb: (TS13, RNA in situ) PMID:10340753
- Vegfc: (TS13, RNA in situ) PMID:9012504
- Vezf1: (TS13, RNA in situ) PMID:9986727; (TS17, RNA in situ) PMID:9986727; 1 more
- Vhl (von Hippel-Lindau tumor suppressor): (TS24, RNA in situ) PMID:8521303
- Vstm2a: (TS23, RNA in situ) PMID:21267068
- Wif1: (TS24, RNA in situ) PMID:32857879
- Wnt11: (TS19, RNA in situ) PMID:18364260
- Wnt16: (TS19, RNA in situ) PMID:18364260
- Wnt5a: (TS15, RNA in situ) PMID:15053977; (TS17, RNA in situ) PMID:15053977; 3 more
- Wnt5b: (TS17, RNA in situ) PMID:15053977; (TS15, RNA in situ) PMID:15053977
- Wnt7a: (TS16, RNA in situ) PMID:15053977; (TS15, RNA in situ) PMID:15053977
- Wnt7b: (TS17, RNA in situ) PMID:15053977; (TS15, RNA in situ) PMID:15053977
- Wnt8a: (TS17, RNA in situ) PMID:15053977; (TS15, RNA in situ) PMID:15053977
- Wnt8b: (TS17, RNA in situ) PMID:15053977; (TS15, RNA in situ) PMID:15053977
- Wtip: (TS17, RNA in situ) PMID:19785987; (TS19, RNA in situ) PMID:19785987; 1 more
- Yaf2: (TS16, RNA in situ) PMID:14557078
- Ybx1: (TS21, RNA in situ) PMID:17082189
- Zeb1 (zinc finger E-box binding homeobox 1): (TS15, immunohistochemistry) PMID:42121129; (TS13, knock-in reporter) PMID:16598713; 3 more
- Zfhx3: (TS23, RNA in situ) PMID:21267068
- Zfp462: (TS23, RNA in situ) PMID:21267068
- Zfp521: (TS12, RNA in situ) PMID:21326203
- Zfp879 (zinc finger protein 879): (TS23, RNA in situ) PMID:21267068
- Zic1: (TS17, RNA in situ) PMID:23606270; (TS24, RNA in situ) PMID:31351040; 5 more
- Zic2: (TS11, immunohistochemistry) PMID:17490632; (TS11, RNA in situ) PMID:17490632; 2 more
- Zic3: (TS11, immunohistochemistry) PMID:17490632; (TS17, RNA in situ) PMID:23606270
- Zic4: (TS17, RNA in situ) PMID:23606270; (TS24, RNA in situ) PMID:32857879
- Zmiz2: (TS17, RNA in situ) PMID:18053775; (TS14, RNA in situ) PMID:18053775; 1 more

Further genes annotated to more specific terms (216):
A2m, Adamts10, Akap12, Aplnr, Arhgef10l, Arl13b, Axin1, Bcl11a, Btrc, Calb2, Calca, Camk4, Casz1, Cdh6, Cdx1, Cer1, Cfl1, Chd7, Cited1, Cldn5, Colec12, Cp, Crk, Crkl, Ctnnb1,
Cxcr4, Daam1, Daam2, Dcc, Dipk2a, Dll1, Dlx1, Dmd, Dmp1, Dnaja1, Dock6, Dvl2, Dvl3, Ednrb, Efna1, Egln3, Egr2, Enah, Enpp2, Epb41, Epha5, Eps8, Erbb2, Erbb3, Erbb4,
Etv4, Etv5, Evi5, Exoc1, Fgf17, Fgf18, Fgf3, Fgfr4, Flnb, Foxd3, Fras1, Frem1, Frem2, Fscn1, Fst, Gadd45a, Gata2, Gata3, Gng4, Gpc4, Gpnmb, Gpr17, Grem1, Grk2, H1f10,
Has1, Has3, Hipk2, Hira, Hoxa1, Hoxa3, Hoxb2, Hoxb5, Hoxc8, Hoxc9, Hoxd1, Hoxd4, Hsp90aa1, Hspa8, Id4, Ift88, Ihh, Inhba, Itgb5, Jade1, Kat6b, Lama1, Lamc3, Leo1, Lepr,
Lfng, Lgr5, Lhx8, Lifr, Lingo2, Lmo4, Lrp1, Lrrfip2, Lsm14b, Mafb, Magi1, Maob, Map1b, Map2, Mapk14, Mapk8, Mapk9, Masp1, Mdm2, Mef2c, Mgp, Mid1, Mid2, Mir376c, Mmrn1,
Mta1, Myc, Myh10, Myh9, Myo1b, Nell1, Nfatc1, Nhlh1, Nhlh2, Nkx3-2, Nnat, Npr3, Npy1r, Nr2f2, Ntn3, Numa1, Ocrl, Or2c1, P3h3, P4ha3, Pak1ip1, Pbx3, Pcdh7, Pcgf6, Pclaf,
Pde3a, Pdgfa, Pgk1, Phactr4, Phox2b, Pias2, Pitx1, Pkp3, Plod2, Pmel, Pou4f1, Ptch2, Ptprz1, Rab3il1, Rbpj, Reln, Rxrg, Satb2, Scube3, Sema3c, Sema3d, Septin5, Shroom3, Slain2, Slc2a4,
Slc45a2, Slitrk6, Slk, Smo, Sorbs1, Sox2, Sp5, Sp7, Spred2, Stra6, Syne2, Synpo2l, Tbx3, Tbx4, Tbx5, Tcf15, Tcf7, Tcf7l1, Tead1, Tead2, Tead3, Tmem26, Tmtc3, Tor1aip2, Traf4,
Tulp3, Unc5b, Unc5c, Uncx, Usp4, Vcl, Vegfd, Veph1, Vim, Wfdc1, Wnt3a, Wnt6, Wwox, Zbtb16, Zeb2, Zfp422
